Organism: Homo sapiens
Source: miEAA, miRWalk Organs mature

microRNAs (2):
hsa-miR-204-5p hsa-miR-21-5p

microRNA set: Retinal Pigment Epithelium
